laminin-111 trimer
Xenopus laevis, Gene Ontology annotations

A laminin complex composed of alpha1, beta1 and gamma1 polypeptide chains.

Identifier: GO:0005606
Synonyms: laminin-1 complex; laminin-111 complex
Parent terms: is a laminin trimer
Aspect: cellular component
Evidence codes: IEA electronic annotation

Genes annotated directly (2):
- lamb4.L (laminin subunit beta 4 L homeolog): part of, IEA
- XB5969698.L (provisional ortholog of laminin subunit beta 4 L homeolog): part of, IEA
